# transcription factor activity, RNA polymerase II core promoter sequence-specific (GO:0000983)

Organism: Caenorhabditis elegans
Source: WormEnrichr library GO Molecular Function 2018
Set type: genes annotated to a Gene Ontology molecular function

Genes (11):
taf-4, taf-9, taf-2, dac-1, taf-1, unc-30, mxl-3, dro-1, drap-1, elt-3, mxl-1
